allergic disease
Rattus norvegicus, Alliance of Genome Resources disease annotations

An immune system disease that is an exaggerated immune response to allergens, such as insect venom, dust mites, pollen, pet dander, drugs or some foods.

Identifier: DOID:1205
Synonyms: allergic hypersensitivity disease; allergic reaction; allergic reactions; allergies; allergy; atopy
Parent terms: is a immune system disease
Child terms with annotated genes: erythema multiforme (22); drug allergy (61); gastrointestinal allergy (4); latex allergy (4); Sweet syndrome (3); extrinsic asthma (50); pleural tuberculosis (12); aspergillosis (45); hypersensitivity reaction type III disease (23); Delayed Hypersensitivity (107); Immediate Hypersensitivity (458); Environmental Illness (4)
Further genes annotated only to more specific terms: 425
Evidence codes: IDA direct assay; IEA electronic annotation; IEP expression pattern; IMP mutant phenotype

Associated genes (75):
- Ace (angiotensin I converting enzyme): implicated via orthology, IEA based on ACE (Hsa)
- Adrb1 (adrenoceptor beta 1): implicated, IMP PMID:20959119
- Agt (angiotensinogen): marker via orthology, IEA based on AGT (Hsa) | implicated via orthology, IEA based on AGT (Hsa)
- Akr1b1 (aldo-keto reductase family 1 member B1): implicated, IDA PMID:16979157
- Arg1 (arginase 1): implicated via orthology, IEA based on ARG1 (Hsa)
- Arg2 (arginase 2): implicated via orthology, IEA based on ARG2 (Hsa)
- Arhgap28 (Rho GTPase activating protein 28): implicated via orthology, IEA based on ARHGAP28 (Hsa)
- Btk (Bruton tyrosine kinase): implicated, IMP PMID:22228807
- Cabs1 (calcium binding protein, spermatid associated 1): implicated via orthology, IEA based on CABS1 (Hsa)
- Ccl11 (C-C motif chemokine ligand 11): marker, IEP PMID:15823807
- Ccl2 (C-C motif chemokine ligand 2): marker, IEP PMID:8774140
- Ccl5 (C-C motif chemokine ligand 5): marker, IEP PMID:15823807
- Ccr1 (C-C motif chemokine receptor 1): implicated via orthology, IEA based on CCR1 (Hsa)
- Ccr1l1 (chemokine (C-C motif) receptor 1-like 1): implicated via orthology, IEA based on CCR1 (Hsa)
- Cd14 (CD14 molecule): implicated via orthology, IEA based on CD14 (Hsa)
- Cdhr3 (cadherin-related family member 3): implicated via orthology, IEA based on CDHR3 (Hsa)
- Chit1 (chitinase 1): implicated via orthology, IEA based on CHIT1 (Hsa)
- Cma1 (chymase 1): marker via orthology, IEA based on CMA1 (Hsa)
- Col6a5 (collagen type VI alpha 5 chain): implicated via orthology, IEA based on COL6A5 (Hsa)
- Ctss (cathepsin S): implicated via orthology, IEA based on CTSS (Hsa)
- Cxcr3 (C-X-C motif chemokine receptor 3): implicated, IMP PMID:15884054
- Cysltr1 (cysteinyl leukotriene receptor 1): implicated via orthology, IEA based on CYSLTR1 (Hsa)
- Dennd1b (DENN domain containing 1B): implicated via orthology, IEA based on DENND1B (Hsa)
- Dhodh (dihydroorotate dehydrogenase): implicated, IMP PMID:9918599
- Egfr (epidermal growth factor receptor): implicated via orthology, IEA based on EGFR (Hsa)
- Fcgr2a (Fc gamma receptor 2A): implicated via orthology, IEA based on FCGR2A (Hsa)
- Fcgr2al1 (Fc gamma receptor 2A like 1): implicated via orthology, IEA based on FCGR2A (Hsa)
- Fcgr3a (Fc gamma receptor 3A): implicated via orthology, IEA based on FCGR3A (Hsa)
- Fgf2 (fibroblast growth factor 2): implicated via orthology, IEA based on FGF2 (Hsa)
- Gata3 (GATA binding protein 3): marker, IEP PMID:16336837
- Gstm1 (glutathione S-transferase mu 1): implicated via orthology, IEA based on GSTM1 (Hsa)
- Gstm2 (glutathione S-transferase mu 2): implicated via orthology, IEA based on GSTM1 (Hsa)
- Gstp1 (glutathione S-transferase pi 1): implicated via orthology, IEA based on GSTP1 (Hsa)
- Hp (haptoglobin): implicated via orthology, IEA based on HP (Hsa)
- Icam1 (intercellular adhesion molecule 1): marker via orthology, IEA based on ICAM1 (Hsa)
- Ifngr1 (interferon gamma receptor 1): marker via orthology, IEA based on IFNGR1 (Hsa)
- Il13 (interleukin 13): implicated via orthology, IEA based on IL13 (Hsa)
- Il17a (interleukin 17A): implicated, IMP PMID:19373578
- Il21 (interleukin 21): marker via orthology, IEA based on IL21 (Hsa)
- Il4 (interleukin 4): marker via orthology, IEA based on IL4 (Hsa)
- Ins1 (insulin 1): implicated via orthology, IEA based on INS (Hsa)
- Ins2 (insulin 2): implicated via orthology, IEA based on INS (Hsa)
- Kif3a (kinesin family member 3a): implicated via orthology, IEA based on KIF3A (Hsa)
- LOC120102174 (macrophage migration inhibitory factor-like): implicated via orthology, IEA based on MIF (Hsa)
- Lta (lymphotoxin alpha): implicated via orthology, IEA based on LTA (Hsa)
- Ltc4s (leukotriene C4 synthase): implicated via orthology, IEA based on LTC4S (Hsa)
- Mif (macrophage migration inhibitory factor): implicated via orthology, IEA based on MIF (Hsa)
- Mif-ps1 (macrophage migration inhibitory factor, pseudogene 1): implicated via orthology, IEA based on MIF (Hsa)
- Mifl2 (macrophage migration inhibitory factor like 2): implicated via orthology, IEA based on MIF (Hsa)
- Mifl3 (macrophage migration inhibitory factor like 3): implicated via orthology, IEA based on MIF (Hsa)
- Mifl4 (macrophage migration inhibitory factor like 4): implicated via orthology, IEA based on MIF (Hsa)
- Ms4a2 (membrane spanning 4-domains A2): implicated via orthology, IEA based on MS4A2 (Hsa)
- Nos2 (nitric oxide synthase 2): implicated via orthology, IEA based on NOS2 (Hsa)
- Npsr1 (neuropeptide S receptor 1): implicated via orthology, IEA based on NPSR1 (Hsa)
- Phf11 (PHD finger protein 11): implicated via orthology, IEA based on PHF11 (Hsa)
- Phf11a (PHD finger protein 11A): implicated via orthology, IEA based on PHF11 (Hsa)
- Phf11b (PHD finger protein 11B): implicated via orthology, IEA based on PHF11 (Hsa)
- Ptgs1 (prostaglandin-endoperoxide synthase 1): implicated, IMP PMID:18480553
- Ptgs2 (prostaglandin-endoperoxide synthase 2): implicated, IMP PMID:18480553
- Ptprd (protein tyrosine phosphatase, receptor type, D): implicated via orthology, IEA based on PTPRD (Hsa)
- Rcbtb1 (RCC1 and BTB domain containing protein 1): implicated via orthology, IEA based on RCBTB1 (Hsa)
- Rora (RAR-related orphan receptor A): implicated via orthology, IEA based on RORA (Hsa)
- RT1-A1 (RT1 class Ia, locus A1): implicated, IDA PMID:10857851
- RT1-B (RT1 class II, locus B): implicated via orthology, IEA based on HLA-DQB1 (Hsa)
- RT1-Ba (RT1 class II, locus Ba): implicated via orthology, IEA based on HLA-DQA1 (Hsa) | implicated, IDA PMID:9834080
- RT1-Bb (RT1 class II, locus Bb): implicated, IDA PMID:9834080 | implicated via orthology, IEA based on HLA-DQB1 (Hsa)
- RT1-Da (RT1 class II, locus Da): implicated via orthology, IEA based on HLA-DRA (Hsa)
- RT1-Db1 (RT1 class II, locus Db1): implicated via orthology, IEA based on HLA-DRB1 (Hsa)
- RT1-Db2 (RT1 class II, locus Db2): implicated via orthology, IEA based on HLA-DRB1 (Hsa)
- Selp (selectin P): implicated via orthology, IEA based on SELP (Hsa)
- Spink5 (serine peptidase inhibitor, Kazal type 5): implicated via orthology, IEA based on SPINK5 (Hsa)
- Tap1 (transporter 1, ATP binding cassette subfamily B member): implicated via orthology, IEA based on TAP1 (Hsa)
- Tlr4 (toll-like receptor 4): implicated via orthology, IEA based on TLR4 (Hsa)
- Vcam1 (vascular cell adhesion molecule 1): implicated, IMP PMID:21604443
- Xpc (XPC complex subunit, DNA damage recognition and repair factor): implicated via orthology, IEA based on XPC (Hsa)
